Breast Neoplasms, Male
Homo sapiens, Harmonizome dataset HuGE Navigator Gene-Phenotype Associations

Set type: phenotype
Association: gene-phenotype associations by automated GWAS curation
Measurement: genetic association by text-mining

Genes (51):
CYP3A5, STXBP4, BACH1, GSTT1, BARD1, UIMC1, ABCB1, COMT, CCND1, BRIP1, ABRAXAS1, BCCIP, TNFRSF1B, BRCA2, SLX4, ACE, SULT1A1, PALB2, CYP2D6, CYP11B2, AR, VDR, RAD51B, ESR1, IL10,
VEGFA, KRAS, TP53, TNF, BRAF, FGFR2, SEM1, AGTR1, AKT1, CYP2C8, TOX3, CYP17A1, DMBT1, AGT, MDM2, GSTM1, CYP11A1, CYP1B1, CHEK2, HFE, CYP3A4, ERCC2, BRCA1, PIK3CA, FANCB,
GSTP1
